Set: Tic Disorders
Species: Homo sapiens
Database: Harmonizome dataset HuGE Navigator Gene-Phenotype Associations
Set type: phenotype
Association: gene-phenotype associations by automated GWAS curation
Measurement: genetic association by text-mining

Genes (10):
HTR1B, TPH2, DNAJC13, BDNF, DRD4, MRPL3, DRD2, OFCC1, SLC6A3, SLC6A4
